Organism: Homo sapiens
Source: ScType database
Tissue: Hippocampus

Expressed markers (16):
- ARSJ (arylsulfatase family member J)
- PROX1 (prospero homeobox 1)
- C1QL3 (complement C1q like 3)
- KCNK1 (potassium two pore domain channel subfamily K member 1)
- CALB1 (calbindin 1)
- GFRA2 (GDNF family receptor alpha 2)
- LCT (lactase)
- DSP (desmoplakin)
- GMNC (geminin coiled-coil domain containing)
- SEMA5A (semaphorin 5A)
- NTF3 (neurotrophin 3)
- PCP4 (Purkinje cell protein 4)
- STXBP6 (syntaxin binding protein 6)
- FAM163B (family with sequence similarity 163 member B)
- NPNT (nephronectin)
- CCNJL (cyclin J like)

Cell type: Mature Granule Cells (DG), Hippocampus
